Ganglioside GD1a (d18:0/12:0)
Homo sapiens, Harmonizome dataset HMDB Metabolites of Enzymes

Link: http://www.hmdb.ca/metabolites/HMDB11777
Set type: metabolite
Association: protein-metabolite associations by manual literature curation
Measurement: association by literature curation

Genes (39):
- B3GALT5 (beta-1,3-galactosyltransferase 5)
- B3GNT5 (UDP-GlcNAc:betaGal beta-1,3-N-acetylglucosaminyltransferase 5)
- CD1A (CD1a molecule)
- CD1B (CD1b molecule)
- CD1C (CD1c molecule)
- CD1D (CD1d molecule)
- CD1E (CD1e molecule)
- CPTP (ceramide-1-phosphate transfer protein)
- GBA2 (glucosylceramidase beta 2)
- GBGT1 (globoside alpha-1,3-N-acetylgalactosaminyltransferase 1 (FORS blood group))
- GLTP (glycolipid transfer protein)
- GLTPD2 (glycolipid transfer protein domain containing 2)
- GM2A (ganglioside GM2 activator)
- GPAA1 (glycosylphosphatidylinositol anchor attachment 1)
- LBP (lipopolysaccharide binding protein)
- NPC2 (NPC intracellular cholesterol transporter 2)
- PIGA (phosphatidylinositol glycan anchor biosynthesis class A)
- PIGB (phosphatidylinositol glycan anchor biosynthesis class B)
- PIGC (phosphatidylinositol glycan anchor biosynthesis class C)
- PIGF (phosphatidylinositol glycan anchor biosynthesis class F)
- PIGG (phosphatidylinositol glycan anchor biosynthesis class G (EMM blood group))
- PIGH (phosphatidylinositol glycan anchor biosynthesis class H)
- PIGK (phosphatidylinositol glycan anchor biosynthesis class K)
- PIGL (phosphatidylinositol glycan anchor biosynthesis class L)
- PIGM (phosphatidylinositol glycan anchor biosynthesis class M)
- PIGN (phosphatidylinositol glycan anchor biosynthesis class N)
- PIGO (phosphatidylinositol glycan anchor biosynthesis class O)
- PIGP (phosphatidylinositol glycan anchor biosynthesis class P)
- PIGQ (phosphatidylinositol glycan anchor biosynthesis class Q)
- PIGS (phosphatidylinositol glycan anchor biosynthesis class S)
- PIGT (phosphatidylinositol glycan anchor biosynthesis class T)
- PIGU (phosphatidylinositol glycan anchor biosynthesis class U)
- PIGV (phosphatidylinositol glycan anchor biosynthesis class V)
- PIGW (phosphatidylinositol glycan anchor biosynthesis class W)
- PIGX (phosphatidylinositol glycan anchor biosynthesis class X)
- PIGY (phosphatidylinositol glycan anchor biosynthesis class Y)
- PIGZ (phosphatidylinositol glycan anchor biosynthesis class Z (Gwada blood group))
- PLEKHA8 (pleckstrin homology domain containing A8)
- PLEKHA8P1 (pleckstrin homology domain containing A8 pseudogene 1)
